Set: Rab-protein geranylgeranyltransferase complex
Species: Homo sapiens
Database: Enrichr library Jensen COMPARTMENTS
Set type: proteins located in a subcellular compartment
Resource: http://compartments.jensenlab.org/

Genes (21):
- GZMA (granzyme A)
- RABGGTA (Rab geranylgeranyltransferase subunit alpha)
- CHODL (chondrolectin)
- VPS33A (VPS33A core subunit of CORVET and HOPS complexes)
- NBEAL2 (neurobeachin like 2)
- CHM (CHM Rab escort protein)
- RAB1A (RAB1A, member RAS oncogene family)
- DENR (density regulated re-initiation and release factor)
- AGFG1 (ArfGAP with FG repeats 1)
- ARF3 (ARF GTPase 3)
- RAB7A (RAB7A, member RAS oncogene family)
- MRS2 (magnesium transporter MRS2)
- RAB4A (RAB4A, member RAS oncogene family)
- RAB23 (RAB23, member RAS oncogene family)
- GNAS (GNAS complex locus)
- RABGGTB (Rab geranylgeranyltransferase subunit beta)
- RAB5A (RAB5A, member RAS oncogene family)
- UNC13D (unc-13 homolog D)
- RAP2B (RAP2B, member of RAS oncogene family)
- HMGCR (3-hydroxy-3-methylglutaryl-CoA reductase)
- LYST (lysosomal trafficking regulator)
